Organism: Caenorhabditis elegans
Source: Gene Ontology annotations
Aspect: biological process
Evidence codes: IMP mutant phenotype

Genes annotated directly (3):
- egl-6 (G-protein coupled receptors family 1 profile domain-containing protein): involved in, IMP PMID:18806786
- flp-10 (FMRF-Like Peptide): involved in, IMP PMID:18806786
- flp-17 (FMRF-Like Peptide): involved in, IMP PMID:18806786

GO term: negative regulation of egg-laying behavior
Any process that stops, prevents or reduces the frequency, rate or extent of oviposition.
Identifier: GO:1901045
Synonyms: down regulation of oviposition; down-regulation of oviposition; downregulation of oviposition; negative regulation of oviposition
Parent terms: is a regulation of egg-laying behavior; is a negative regulation of behavior; is a negative regulation of reproductive process
Regulates: negatively regulates egg-laying behavior
